microRNA set: ZNF121
Species: Homo sapiens
Database: miEAA, NPInter mature

microRNAs (30):
hsa-miR-376c-3p hsa-miR-329-3p hsa-miR-668-3p hsa-miR-139-3p hsa-miR-485-3p hsa-miR-215-5p hsa-miR-409-5p hsa-miR-151a-3p hsa-miR-370-3p hsa-miR-486-3p hsa-miR-155-3p hsa-miR-140-3p hsa-miR-433-3p hsa-miR-377-3p hsa-miR-6884-5p hsa-miR-758-3p hsa-miR-378h hsa-miR-335-3p hsa-miR-221-3p hsa-miR-196b-3p hsa-miR-4302 hsa-miR-760 hsa-miR-1306-3p hsa-miR-29b-2-5p hsa-miR-342-3p
hsa-miR-5688 hsa-miR-212-5p hsa-miR-136-3p hsa-miR-665 hsa-miR-192-3p
